# hsa-miR-4640-3p

Organism: Homo sapiens
Source: DIANA-TarBase v9

Targets supported by qCLASH (1):
RAB21
